Organism: Homo sapiens
Source: Harmonizome dataset GO Biological Process Annotations 2015
Set type: biological process

Genes (22):
MAPK14, CCN2, FGF4, PKD1, ALX1, THRA, MGP, FGF6, BARX2, ROR2, OTOR, TGFB2, UNCX, BMP1, BMPR1B, COL2A1, SOX9, MYCN, CHAD, WNT7A, MYF5, COL11A1

Gene set: cell aggregation
The clustering together and adhesion of initially separate cells to form an aggregate. Examples include the clustering of unicellular organisms or blood cells in suspension and the condensation of mesenchymal cells during cartilage formation. (Gene Ontology, GO_0098743)
Link: http://amigo.geneontology.org/amigo/term/GO:0098743
